COPI vesicle coat
Drosophila melanogaster, Gene Ontology annotations

One of two multimeric complexes that forms a membrane vesicle coat. The mammalian COPI subunits are called alpha-, beta-, beta'-, gamma-, delta-, epsilon- and zeta-COP. Vesicles with COPI coats are found associated with Golgi membranes at steady state.

Identifier: GO:0030126
Synonyms: coatomer
Parent terms: is a vesicle coat; part of Golgi apparatus; part of COPI-coated vesicle membrane
Aspect: cellular component
Evidence codes: IBA biological aspect of ancestor; IDA direct assay; IEA electronic annotation; ISS sequence or structural similarity; NAS non-traceable author statement

Genes annotated directly (9):
- gammaCOP (Coat Protein (coatomer) gamma): part of, NAS PMID:19067489; IEA; IBA
- beta'COP (Coat Protein (coatomer) beta'): part of, IDA PMID:17151602; NAS PMID:19067489; ISS; IBA
- CG5946 (uncharacterized protein): part of, ISS
- deltaCOP (Coat Protein (coatomer) delta): part of, NAS PMID:19067489; IEA; IBA
- zetaCOP (Coat Protein (coatomer) zeta): part of, NAS PMID:19067489; IEA; ISS; IBA
- Arf1 (ADP ribosylation factor 1): part of, NAS PMID:19067489
- epsilonCOP (Coat Protein (coatomer) epsilon): part of, IDA PMID:17151602; NAS PMID:19067489; IBA; IEA
- betaCOP (Coat Protein (coatomer) beta): part of, NAS PMID:19067489; IEA; IBA
- alphaCOP (Coat Protein (coatomer) alpha): part of, IDA PMID:17151602; NAS PMID:19067489; IEA; IBA
